Organism: Escherichia coli K-12
Source: Gene Ontology annotations
Aspect: molecular function
Evidence codes: IBA biological aspect of ancestor; IDA direct assay

Genes annotated directly (1):
- rnm (RNase AM): enables, IDA PMID:25871919; IBA

Further genes annotated to more specific terms (2):
recE, recJ

GO term: 5'-3' DNA exonuclease activity
Catalysis of the sequential cleavage of mononucleotides from a free 5' terminus of a DNA molecule.
Identifier: GO:0035312
Synonyms: 5'-3' exodeoxyribonuclease activity
Parent terms: is a 5'-3' exonuclease activity; is a DNA exonuclease activity, producing 5'-phosphomonoesters
Child terms with annotated genes: single-stranded DNA 5'-3' DNA exonuclease activity (1); double-stranded DNA 5'-3' DNA exonuclease activity (1)
